Relations of Homo sapiens ADRA2B in MSigDB transcription factor motif sets, through Pathway Commons

ADRA2B has its expression controlled by OR5I1; ZNF384.